Organism: Homo sapiens
Source: Harmonizome dataset GO Biological Process Annotations 2015
Set type: biological process

Genes (99):
PLA2G1B, ITGAM, PTPRO, CCL24, CCR7, CXCL10, GBF1, CCL7, TNFSF11, CXCL16, EDNRB, PIK3CD, CXCL11, CHGA, CKLF, SPP1, KIT, ADGRE2, CXCR3, LBP, PF4, IL1B, CALCA, CXCR4, ARHGEF5,
EDN2, S100A9, PIK3CG, CXCL9, CXCL13, CCL13, SAA1, CSF3R, CX3CL1, EDN1, PRKCA, SBDS, CCR2, RPS19, CCR5, FCER1G, ITGB2, PDE4B, CCL21, VAV1, CCL5, CORO1A, ITGA9, MYO9B, CXCR2,
CCR6, PREX1, S100A8, CCR1, CXCL8, S100A12, SFTPD, CCL11, PDGFB, HMGB1, IL16, ITGA1, CCL19, VAV3, LGALS3, CCL2, EDN3, CCL3, JAML, C5AR1, CX3CR1, TREM1, NCKAP1L, RAC1, HRH1,
LYST, NUP85, PIP5K1C, SYK, FLT1, SCG2, PDE4D, CXCL3, XCL1, TRPM4, FFAR2, IL6R, CXADR, IFNG, TNFRSF11A, IL6, TGFB2, CXCR1, CCL23, AZU1, ADAM8, IL10, ANO6, GAS6

Gene list: leukocyte chemotaxis
The movement of a leukocyte in response to an external stimulus. (Gene Ontology, GO_0030595)
Link: http://amigo.geneontology.org/amigo/term/GO:0030595
